TEAD2
Homo sapiens, Harmonizome dataset JASPAR Predicted Human Transcription Factor Targets 2025

TEA domain family member 2.  (NCBI Entrez Gene Database, 8463)

Link: https://ncbi.nlm.nih.gov/gene/8463
Set type: transcription factor
Association: target gene-transcription factor associations predicted using known transcription factor binding site motifs
Measurement: association by computational motif search

Genes (2026):
H3C7, H4C15, MPZ, SLC39A13-AS1, PGC, ABCB4, FMO4, KLHL22, GPC5, CT45A8, AMTN, DDI2, FAM236B, DMTF1, IGSF9, RAB33B, GANC, FAM236C, OPN4, OR51T1, OR8B8, SLC19A1, SLC15A5, POLR1A, FGD3,
KRTAP10-11, UBE2QL1, SLITRK4, ID4, RCC1, ADAMDEC1, OR7A17, SFI1, MMS22L, RHOXF1, LPCAT2, FABP4, ZNF284, IRF2-DT, CHUK, PLOD2, MBD1, CEP78, KLHL15, CCDC80, LRRC4C, OR7A5, ZSCAN20, CDH5, PHGDH,
SPX, CHGA, ATRIP, KIFBP, SH3BGRL, UCHL1, TRIM6-TRIM34, ANKRD1, NTNG2, ZNF547, ZFP42, BCL11B, DEFB127, ZNF28, EHHADH, GSTA2, HEXB, CYP1B1, CCDC172, PRR23D2, SSTR1, B3GALNT1, ERC2, ARAF, PCDHA7,
IL5, MYH7, ZBTB38, EWSR1, CIB4, CTTNBP2NL, SLC25A36, IFI44, KCTD11, UBASH3A, SLC15A2, SYS1, CCDC39, NLRP8, HRNR, OR2T2, EZH1, ASH2L, MMP12, MEGF10, GKN2, ABCA9, THSD1, SOCS4, RMDN2,
RAD23B, RBM33-DT, ZBTB42, SERPINA9, TREML1, CLCF1, ZNF679, PFN4, CDH20, RGS18, FOXD4L4, FOXD4L3, CHURC1-FNTB, ZNF763, URAD, PRR20E, SP8, RARRES2, HOPX, SLC6A4, HPSE2, GLP2R, GSG1L2, FIBIN, OR8D2,
CDH11, INPP4A, MSANTD3-TMEFF1, GPR45, SULF1, DESI2, PIMREG, LIMCH1, ZNF530, KIF5A, SOD3, SLC25A52, IFI44L, ATOH8, MAP4K2, OR2H2, BATF3, TECTA, TAS2R19, LAMA4, LYZL4, RHEBL1, SMU1, IQCF1, PCDHA6,
DDC, IL17B, ZNF160, SMLR1, RAP1A, SOD1, TMSB15C, NAALADL1, OR2J3, ZNF630, CLDN14, ZNF317, LYPLAL1, H2AC11, MYH1, DAOA, SCN2B, CLCN3, ZNF275, PRKAR1B, DTWD1, BTRC, PPP4R3C, MTHFD2L, ARMC10,
ZNF396, SEMG2, PARP14, NAB1, CLEC1B, SAMD9L, SPANXD, ALKBH6, URB2, GPR18, ZNF761, CPA4, CLEC10A, ARPP21, ENTHD1, TEX13D, SMCO3, METTL25, ORM2, NME9, RGL4, LGALS3, OARD1, PTCD3, APOL3,
TMEM37, RAB6C, FBXL19, GIMAP4, CLEC12B, TAAR2, MRO, ESD, SFXN1, CFH, MRPL42, SPANXA2, ISX, DPEP3, RGS20, SREK1, OR14C36, PEX26, TMC2, ACR, TKTL1, RFC5, SPATA9, TNP1, SLC9B2,
IL23R, RPS6KA6, VWA3A, DNAH6, CA14, ARL17B, NMD3, CHCHD4, TMEM43, GYS2, UTP14C, COPS3, CNTN4, CTSZ, POFUT3, LY6G6F, DYNLRB2, KAT7, LSM10, OTP, SLC35A2, MS4A3, SPADH, CYP27B1, SIK3,
GKN1, SMIM39, TMEM8B, AP1M1, FASN, PPM1D, PPP1R9B, QPRT, KLHL38, SLC6A2, SH2B2, SMC5, SH3YL1, TM4SF1, FBXO46, TNXB, CYP4A11, EML6, FAM111A, RAP1B, ADH1B, KLK6, SEMA5B, OOSP1, AZGP1,
PRSS58, YIPF6, NDUFC2, CRIPT, LECT2, NREP, SPATA16, HEPHL1, MARCHF9, GPR21, APOA2, KIF2A, UBR1, RNASEK, PAX4, AKR1C1, ATP10A, SMPD3, TMEM117, HMGCLL1, SELENOP, ACSBG1, PEDS1, PCDHA12, BABAM1,
DGKB, FREM1, TBR1, CSDE1, MOGAT1, VSNL1, MLH1, EPM2AIP1, OR6C75, TBCEL, LINC02854, CSMD3, FER, OR4C6, MS4A4A, ZNF33A, PLS3, CORO1C, FPGT-TNNI3K, L3MBTL3, DNAAF10, MAP4K4, CYTIP, PDK4, SLC25A12,
METAP1D, CREB3L4, EEF1AKMT4-ECE2, HECA, PRPF38B, RBP5, LDHB, GPD2, NPEPPS, SLC7A14, RHBDD3, CST3, KRT18, HERPUD2, RBM14-RBM4, EGF, TNFSF18, PPP1R3F, RACK1, ADCY6, OR52L1, RNASE13, DNAJB14, PCDH20, ATP1A4,
ALPP, TMEM219, ATP13A3, IFI16, OR13C2, LCOR, EDA, OR2F2, KBTBD8, PLAC1, PNISR, NGEF, SERPING1, SLC38A8, NCAPH, TEAD1, OR51F2, MAGEA4, RNASE12, HSPB3, ARAP3, PRDX5, BACC1, SCML1, RHOT1,
ZNF30, TRIM39-RPP21, OR13C9, KCNK18, SHLD2, CERS6, PPIP5K1, OR5B21, PPIL4, SPDYE4, PANX3, PLEKHA3, KLF17, DLEC1, SNU13, POLR2H, TCF21, KCTD3, NPIPA2, ROBO1, NVL, NR3C1, TACC2, KRT80, CCL1,
HSD11B1, NCEH1, RAD9A, EXT2, EDN2, PRND, CEACAM21, SPRYD3, CCDC185, GRAMD2A, SAXO5, NT5C1B-RDH14, FAM168A, MOB2, OR4C15, NANOS2, NEBL, ETFRF1, ABT1, SLC30A10, RING1, CRBN, GNE, CCL16, GPR88,
TBC1D19, RNF7, ING3, DYNLT5, PHF8, DPT, DYTN, MAGEA1, DEFB113, BET1, NCF2, OR5B12, INPP5B, IFTAP, DARS2, SLC5A12, TCEAL7, CACYBP, CCDC149, H2BC4, MSR1, COLQ, FAM229A, ALDH8A1, VCF1,
COL15A1, TACR1, OR8B2, NCOA3, SLC39A11, STAP1, HDAC9, OR5K2, PLAAT2, ZNF112, OR52I2, UBC, FAM227B, TMSB15B, TP53RK, H3-3A, H2BC15, XIAP, FAM90A10, FAM90A19, BLOC1S2, STYK1, CYB5D1, OR6Y1, CFHR4,
SLC9A4, ABCC5, ZNF274, OR8D4, TXN2, MYOZ2, OLFM1, SLC16A6, ATPAF1, TRPC6, BEST1, HOXA10, SCGB1C2, HOXA10-HOXA9, ENO4, IGSF1, TMED6, PRH1, GAL3ST1, SMIM10L1, CTIF, ZNF765, TAS2R14, PSTK, SRI,
NECTIN4, NUF2, ZDHHC22, AGR2, PSMD5, OR1N1, FUT4, KDM5D, PIWIL4, PPIAL4E, SHBG, CD163, PTPRN, SLC18B1, PAGE3, SPINT1, ZFX, PTPRE, DDIAS, LGALS9C, ABHD17C, NR2E3, EXOG, GALNTL6, OR2T12,
MASTL, MALRD1, CCL4L2, CCL4, FFAR3, OR7C1, HEMGN, LIPN, TAF15, PLIN4, PRPSAP2, SLC35F4, G6PC2, CABCOCO1, UBE2D2, LDB2, RRAS2, ACSM2B, OR52E4, CCDC152, NSUN3, NXPE4, CHPF2, BTBD3, MPP2,
SLCO1B1, RPP38, TEDDM1, AKR1A1, MRPL3, PHLDB1, SPDYE8, APOBEC2, SWSAP1, DDR2, VSTM2A, ARTN, PPIAL4C, VSIG2, ULK1, OR51D1, PRSS2, LEO1, NSG1, PLAC8L1, PSMA2, UQCRC2, CCNG1, MRPL32, GABRG3,
KCNIP1, ORM1, MCF2, MORC1, KISS1, ASB14, SEMA6A, PTPRB, KLRF1, ITPRID1, PCYT1B, IL33, ZNF444, WDR19, MROH9, CMC4, PTGES3L, GJA5, FANCE, RHD, HAVCR1, TNFAIP6, GLCCI1, AKAP6, AOAH,
OR7A10, AIF1, CTXN2, HOMER2, CASP12, OR4K2, CCDC125, DEFB130A, DEFB130B, LYPLA2, MOG, LPA, NDUFS4, CCRL2, DYNC1I2, HAGHL, FCGBP, TINAGL1, ZNF772, RBL1, ROCK2, AKT1, FNTA, ZNF800, PSMD6,
DUSP19, DDX11, KCNH7, DUSP10, OR11H1, OR11H12, SLC2A9, GMCL1, CT45A7, CD53, ACD, OR5M11, NECAP1, IL1A, FBXO40, ASAH2, NTRK2, BCAT2, KDM3A, NSUN6, ARL5B, H2BW1, SCN10A, RHEX, ARHGAP40,
OR5B3, LAPTM5, ADPRH, SPANXA1, MBIP, TLN1, CYRIB, GTF2H2, NFE2L1, IFT43, SPMIP11, BNIP1, FSD1L, CDK2, ZNF93, GSTA1, AMELX, ZBTB40, LSP1, DEFB118, MMP8, SPATA24, OR5T2, ADH1A, RRAD,
SCD, KRTAP2-2, KBTBD6, PHACTR1, CT83, FBXL15, CLEC12A, TSPY2, PRP4K, CHRM1, GPR141, WFDC10B, KRT28, ABCA8, SLC13A4, ENKUR, TMEM71, TEX11, OR2T27, PITX3, RORC, AP1S1, COX7B, MYLK3, IL3RA,
LMBRD1, SLC4A1, OSBPL2, PLXNA4, GPR155, WTIP, TEX28, HIP1, DEFA6, EHBP1, AAK1, MRPL58, LSMEM1, RBM15, SH2B3, CCN2, A1CF, HOXD11, TIMM10B, CPNE8, BPGM, ARFIP2, GLYATL1B, CTSD, PLCL2,
TRPC4, ZNF439, PSPN, NT5C1A, PALMD, KRT7, MUSK, SLFN12, KCNJ15, NDST4, OR8A1, SLPI, FURIN, EXT1, POFUT2, IFITM1, ELP6, NDUFAF3, MOGAT3, DNAI1, GZMB, GFAP, CLCN7, FAM234B, SMIM21,
TBC1D21, R3HCC1, FAM184B, RIMBP2, ROPN1B, ATOSA, CFAP206, DMRTB1, SLC47A2, DOC2A, FSCN3, HNRNPA1, CBX5, SOSTDC1, BTNL8, WNT2, SPEF1, FAM13B, FZD6, TTF2, SGMS2, CBL, ZNF234, MYOF, DEFB4A,
CT55, NAA20, C5AR1, BPHL, GRAP, NMS, HMGN3, KRT26, XDH, CCNG2, ARHGAP5, PIRT, MRC1, PLA2G2A, SLC38A1, UHRF1, BANF2, ARRDC5, NUDT7, N4BP2, SH3TC2, CALU, RBM22, ZNF226, SWI5,
MYL9, PLEKHM2, AKR1C3, MADD, EXO1, A2M, FRY, CR1, SPATC1, MYBPH, PBX4, NPRL3, NRAS, ZNF329, TRIM32, TRIM75, MAT2A, ADRA1B, ZNF23, NDUFAB1, IQCF3, FMO1, CCDC196, SCX, RNF141,
CARD16, TAF11L12, SLC4A5, KLK5, ZBTB1, IGFL3, RGS9BP, NEU4, E2F4, ATG7, ZNF2, ZSCAN26, HMCN1, GZMH, SOAT1, TRMT9B, SLC40A1, IL12B, PARP2, TMSB4Y, OR3A1, SH2D1B, KCNJ13, TGFB2, SPACA6,
KLHL31, CCDC43, WWTR1, OGN, ZNF438, APOA4, NKIRAS1, HSD17B7, CAP1, TRO, YTHDC2, CDC16, OR4N5, RCAN3, MSLN, LYSMD4, ZNF676, CCNE1, RWDD1, AGXT2, DTNA, GNG11, AMBP, OR8G1, PEDS1-UBE2V1,
TEX15, OR11L1, FBLL1, ARMCX4, CASP9, MTERF1, OR4N4, SYT14, OR4N4C, DAB2, EMB, PLCL1, HELQ, MRPS18C, CHURC1, SCN1A, ENAM, ANO1, TBPL1, SYTL5, VEPH1, COASY, AASDHPPT, ACE2, ERVV-2,
UNC13A, PNO1, LRCOL1, FAF1, ZNF454, PAFAH2, CYLC1, OOSP4B, PCDH15, FGL1, CLSTN1, KDM4B, WFDC1, APOL2, FKRP, TJAP1, PDPK1, CD209, RXFP1, PRKAG3, CDC20, KIAA1143, LIPF, PLPPR2, HERC3,
ALOXE3, CLPX, FITM1, HSH2D, PCDHGB7, ZNF69, PLS1, EXOC6, STXBP3, OR52J3, CACNA1C, ZNF671, FGFR4, TTC21A, BGN, POLD4, MPP3, MAGEB6, TEAD4, TNNI3, PLPPR4, CFAP97D2, MIOS, CAV3, MSL3,
PPP4R4, TLK1, USP25, TMEM242, ADORA3, DEFB125, SPACA3, PRRC2A, NDUFS8, HMOX1, KRTAP10-8, SCAI, MDH1, ZNF8, PTPN12, NOAZFP, AP1G2, CCDC158, PRSS56, BLVRA, HIGD1B, DSPP, IQCF5, NEMF, NNAT,
MCMDC2, PRIM1, CREBL2, FLNC, PXK, ETV1, CMTR1, LPIN1, LY6G6F-LY6G6D, ARPIN-AP3S2, AGER, CNTNAP1, FER1L6, PIP5K1A, NSD3, TDO2, RPUSD3, CBLN2, KRTAP11-1, SERPINA7, TTI2, LARP1, CLSTN3, ZNG1F, PRKDC,
ATP1B3, MCM4, TUBE1, KIFC3, PTGR1, F2RL1, DAPK3, OR13C5, OR10AD1, FRMD7, IL4, BOC, ABCB5, CSRNP2, THY1, RBP4, ATAD3B, ZFAND6, NFU1, SGTB, BICC1, TEX13B, EXPH5, CD70, RIMS3,
GPAM, ADH7, S100A5, NUDT3, IFIT1, DOK4, UBE2V1, GPD1, ATG16L1, STK25, HDAC2, CROT, SMARCD2, PPID, PAFAH1B1, REXO2, NAT8, DAW1, EPHA10, SMOX, SEC24B, PLP2, CR2, ACOT6, NFKBID,
NIT2, ANXA2, GALNT3, ADAMTSL1, EPHX2, QPCTL, APOBEC3B, DAND5, ADAP1, FNDC5, ZRSR2, CCR8, RNF180, GC, HJV, RAB40AL, GART, NHS, PIAS2, SON, SMN2, SMN1, BAK1, NLRP2B, CRTAM,
GCSAML, METTL16, MAST2, FAM89B, KCND2, ARMC5, YIPF3, RPIA, RNF214, EIF2AK3, PIK3CA, HOOK3, SPIN3, OR2G3, STX4, SWT1, ZNF90, CSF2, CFAP92, CEP112, LZTS1, MAP1LC3C, FSBP, SNURF, SPATA2,
GPR27, LAMC1, UBE2Z, FPR2, PBOV1, KCNJ6, CCL26, PRKG2, MIS12, TDRD6, PKD1L2, PITRM1, TMC3, MLXIPL, MALT1, AHSG, DDAH2, SFMBT2, ASF1A, SMTNL2, SND1, OTOG, CALM1, FSHR, TTYH1,
ZNF532, AURKAIP1, ANKRD18B, PPP3R1, NSF, RALGAPB, PPP3CA, IFNB1, CDCA3, GATAD2A, PMEPA1, ADAMTS19, GLRA2, SACM1L, TRIM49B, TRIM49C, BANP, G3BP1, CST9L, MRPS2, IKZF1, ARRDC3, TDRD3, VANGL2, SLC26A3,
ZNF79, ERG28, CCDC34, ZCCHC12, MCTP2, TECRL, CENPL, NMU, B3GNT2, KIF20B, RCBTB1, ZFYVE1, MRPL45, UHMK1, EIF4A2, MTMR11, AK1, ZNF662, ZNF726, CCN3, SLC25A38, CNKSR3, RPS6KA4, GOLM1, ZEB1,
RASGRP3, STARD10, EIF3M, RIOK1, FRG2B, TUFT1, HMGN5, EIF5, MEF2C, LURAP1L, FRG2, PPME1, TMOD3, DMAC1, HEMK2, OTUB2, LRRC74B, USP54, CA3, CLN8, HINT1, OR1M1, ABCB8, RFESD, GDNF,
GJA9, GLYCTK, RAPGEF1, USP17L1, WFDC10A, NPIPA8, CDC42EP4, FGF11, MED6, MNT, DNPH1, GRK7, MPG, FMNL2, ZRANB1, CLDN2, STAT2, SCYGR5, LHX2, IGSF5, TMEM208, ZNF132, MAP2K7, CNTFR, DOK2,
COPS2, VAMP4, TNNI1, DNAI2, LRRC3C, KIFC1, TICRR, TRAPPC2, MUCL1, FDCSP, KRTAP21-3, TMEM181, DEFB134, IGSF11, BRMS1L, OFD1, NEK1, AKR7L, LCA5, PRRG3, LCE3A, TIPE1, AFAP1L1, SERINC3, RAD54L2,
NR2F1, PRAMEF1, SFXN3, MED12, ATP13A4, LSM11, INSYN2B, ACVR2B, PLAC8, TFG, EPDR1, GNRH1, CD163L1, CROCC, ZNF780B, PIGA, FGGY, CNTN5, KLHL11, CDC50A, OCA2, TAS2R20, RAB5B, RAPGEF4, ECD,
KRTAP5-7, COQ2, PMEL, ZBTB37, GRHL3, METTL5, COL5A3, CD226, ABCA13, UBD, TMEM213, SNPH, OR52E2, KRTAP10-7, NOX5, SCGB2A2, PDYN, NPM3, TMEM97, ZC3H11C, ZBED6, ZC3H11A, OR4D2, FHL2, ABCG1,
CCDC157, FBN2, TAS2R8, ANGPT4, FBXW10, SF3A1, COG3, POU2AF2, NPIPB13, CIMIP2A, PRAC2, LSM6, COX7A2L, SNCG, UBL7, SRGAP2C, PDCD11, HMG20A, MMP27, PTGER1, CSE1L, LIPH, NAB2, HBA2, IL1R1,
ATP5MK, SVOP, OR52A1, TBC1D8B, GUF1, GBP1, EFCAB10, STAB2, ZNF674, DDX52, NPR2, PBDC1, MAGEB2, SCYL2, ABRAXAS1, CALHM5, MDFIC2, FAM171B, ODAPH, APELA, ADAM9, TM2D2, TTC33, TUBB6, PPP1R15A,
DNMBP, ZNF510, SIGLEC14, SIGLEC5, NOXRED1, DDX20, OR5AR1, SRRM1, PLSCR5, PTCD1, SNX8, OPLAH, OR10H1, ATP5MF, ATP5MF-PTCD1, UBA5, ANKRD52, ACO2, CLRN2, CAV1, VAPA, PURA, DDAH1, SLC39A2, WASL,
TMEM272, ZP4, RAP2C, TNFRSF21, RNF31, GPR85, ANO6, FLRT3, KRTAP6-3, MDFI, ZNF451, MIMS2, MTHFSD, KIF1A, CXCL3, TMEM171, SPINK1, KRTAP23-1, PPP2R1A, NCAPD2, KCNN4, CDC5L, SMYD2, CELA2A, NLGN4Y,
CAPZA2, CCDC73, CTCF, KLRC4-KLRK1, TNMD, GRM1, CHPT1, N4BP3, TGM4, TET2, ZNF157, OR5H6, SLFN12L, IL2RB, ZNF25, BARHL1, SAGE1, OR2AK2, GSTM1, GSTM5, SEMA3A, SLC60A2, CYP3A5, RHOJ, HOXB7,
TPM4, AP2S1, PKMYT1, UGT1A9, TSPAN8, GARIN6, RGSL1, KIF4A, NUTM2G, GHR, MMACHC, WHAMM, COQ7, OR10A5, KPNB1, CLDN7, ANXA13, CCDC163, ADAM18, PKIA, PLGLB1, UBAP2L, LUM, TBC1D22B, KCNMB3,
FNDC7, NEXN, LHCGR, TXLNG, RBM34, LRP12, SLC2A2, CAPN2, UPF3B, PHYHIPL, ZNF831, IP6K3, OR2M2, CHRNA1, LMOD3, RHAG, WLS, IKBKB, DUXA, SLCO1B3, PEPD, OR4C16, OR8B12, OR1G1, EYA1,
OR1D5, BAAT, SERPINE3, HSD17B4, BCL2L1, FGF5, CFAP144, SPATA31F3, KRT37, SP100, MYD88, RPS19, TMEM119, TMPRSS4, F11R, PALS1, PCDH17, BUB3, DEK, SLC10A6, KCNIP4, SENP6, GPR151, RAB4A, PCDHA1,
MSGN1, HNRNPCL4, ZNF600, IFNGR2, CADPS2, ANP32E, TMEM139, CPA5, NAP1L4, PGM1, POSTN, KRTAP4-12, TOX4, SMIM30, GLRB, DKK4, OR8U1, MRPL43, EIF3E, OSER1, EMC2, WBP2NL, REELD1, RASA2, DCX,
MMP7, TMEM81, GALNT1, RNASE7, PFDN4, TMEM100, LIPI, DRC2, SLC6A16, ERCC6L, TOPORS, SPATA31D1, CEACAM4, PLPP6, BPNT1, PDCD1LG2, SLC31A1, SMAD1, DNAAF3, AADACL2, VN1R4, OR4M2B, CCDC78, LRRC17, ST8SIA1,
ATP6V1D, CEACAM1, MYOZ1, CITED1, SERPINA4, SERPINA5, CDO1, OR5AK2, ZNF260, OR5AN1, OR4C13, DPYD, TRIM15, GJA8, SNX24, OR2L5, PI4KB, BBOX1, TAS2R50, SVIP, TSPAN32, SCAF8, LMNTD1, KCNMB4, LRRC57,
PRB3, PNPLA4, CCDC192, RIN1, OR10J1, CATSPER2, ZNF605, LTA4H, MS4A7, GTF3C1, CHFR, COL5A2, DEF6, OR4C45, SLC10A4, MS4A14, EIF2B3, DDX60L, CFTR, TBC1D31, CCDC198, COXFA4L2, TAGLN, GOLGA6L6, SRSF11,
POLR3D, CLDN25, LRRC40, DISC1, GLMN, RIOK2, TXNDC8, GOLGA6L1, GPM6A, ZNF585A, TSTD1, OTOA, ATP5MG, GOLGA6L24, GOLGA6L26, CT45A5, TNNT1, KRTAP29-1, OR4D5, DUSP28, ARL4D, SAXO2, PKP3, ST13, FCGR2B,
METTL6, EFL1, MKRN2OS, ALDH3A2, JARID2, CNGB3, MCM8, NLRC4, EXOSC9, MAGOHB, FAM181A, XPNPEP3, KDM6A, TCHH, OR11H2, RBBP6, FLG, CLDN8, SGK1, RPL15, NR0B2, CYP2S1, TOGARAM2, PNMA8A, F13B,
IL18, HSPA1A, SEC22A, CPB2, ZFYVE9, IZUMO1, PCDHA4, RBM42, GTF2H1, SLC27A3, OR2J2, RNASEH1, SPRTN, IGSF23, ZNF300, CDIP1, GCM2, CFAP58, SCAND3, WNT1, PPIAL4A, OMD, ALDH1A2, FGF7, FRMD6,
DENND3, CDC42EP3, PTGIR, PRSS55, TET1, CRYGA, CRCT1, CACNA1F, CES5A, BTN3A3, BBC3, MARCHF7, OTULINL, INSM1, RETNLB, SLC25A28, GDE1, WDR83OS, DELE1, OR2K2, COL14A1, SLC7A8, ZNF212, MAGEC3, ARHGAP9,
PLCB1, TOR1AIP1, ADGRL2, RND1, WDFY2, GPAT2, ACCS, SNRPN, PRPS1L1, CSHL1, MS4A8, TBK1, GNPAT, RNASE1, CSH2, CSH1, TARP, BDKRB1, CRYBG2, FSAF1, XRCC5, INSL6, CLEC9A, NFKB1, DPM3,
PHC1, SLC23A3, MYEF2, SERPINH1, CETN3, ERBB2, OR6C1, FCGR2C, SLAMF7, UGT2B7, SLC25A4, RAB6D, HNRNPA1L3, TBC1D3I, EAF1, KRTAP5-3, RBM19, NOC3L, FERMT2, DENR, RABGAP1L, GNB4, PTX3, DNAI7, MMAA,
NOX1, PTGES3L-AARSD1, GTF2A2, ACADM, NPS, MPP4, YLPM1, RC3H2, RUNDC1, TFEB, DHX36, ZNF43, LCE1F, ZNF683, ZNF224, SLC7A11, ZNF215, CMPK1, ZNF649, PLK3, LILRB5, GSKIP, ATG2B, HAPLN2, ALG10B,
ODAM, OR2B11, PCDHA9, FAM186B, KCTD4, GALNT5, LCA5L, TIAM2, GSX2, MAP7D3, GPATCH4, RPS27A, CLEC4G, AOC3, TMEM87A, ITIH2, PNPLA1, ANKDD1B, ZNF331, HKDC1, ZNF565, ZNF697, GTF2IRD2B, GUCA1ANB-GUCA1A, ARCN1,
DYNC2LI1, LRRC9, OR5D16, SUPT20HL2, ICOS, OAS1, FAM237B, ATG9B, ZNF749, OR2J1, CAPN7, DCBLD1, RUNX1, TAF11L14, SMPD2, IL24, ATP6V0E2, KRTAP26-1, SLC24A4, HLA-DRB3, ADPRHL1, STOML2, STEAP1B, OR13F1, RAB27B,
TMEM9, PLA2G12B, OR6P1, KCNK2, OR4D10, SLC22A9, SPPL2B, TTC1, LSM7, CARD18, SNRPB, SPRR2F, TCEA1, ABRACL, GTPBP8, MYRF, PPP1R9A, ROPN1L, SLC17A1, PRAMEF7, RPS15, HTR3C, CHMP4B, FBF1, DAPL1,
ZP2, GRWD1, GPRASP1, BRINP3, PACS2, LNX1, RYR1, SLC22A1, MYH4, CAPN3, GSTO2, REPIN1, GOSR2, OR5K4, IFI27L2, CCL15, TECPR2, TRDMT1, ACTR3, SIRT6, ANKRD24, GNL2, CINP, DNAJA1, APTX,
KRTAP27-1, PROX1, LAMB4, CBX8, ITM2B, SLC5A5, NLRP5, SETD4, FSD1, IQCJ, EQTN, GZMK, GFM1, PLP1, TRIM61, BST2, OR1C1, OR2T6, POLG2, SPICP3, SUPT5H, PRSS51, GRAP2, ZNF888, RPS16,
TTC7B, RPL21, HR, SIGLEC12, ANKRD44, LILRA1, GTF2E2, ITGB5, SPANXN5, PCDHGB1, ZFP37, WNK1, LILRA6, OR1Q1, ZSCAN30, SLC17A4, HSFY1, NCK1, EYS, HIF3A, ZNF365, B3GALT1, NOTUM, ATP6AP2, LYSMD1,
MYT1, OR51Q1, OTOGL, HOXD12, KLRC3, CFAP100, ABCA10, ARHGAP30, PDZD11, AIMP1, SERTM2, MGST1, ABCA12, CXCL8, OR4F3, IMPG1, NDUFB4, DSCAM, SPDYE6, FAR1, VPS37C, TAS2R30, OR2L3, EFCAB6, OR51L1,
TYRP1, IRF1, H2BC12L, NDUFB8, GABRA6, PTN, RARS1, CXCL13, CCDC59, RHOB, AP5S1, TSNAX-DT, OPN1MW3, ARLN, HS6ST3, TAS2R46, NUDCD3, OSGIN2, TBC1D3G, DUT-AS1, ZNF667, SEPTIN7, WDR20, HSP90AA1, LMTK3,
MMP14, OR4Q2, APOBEC3A_B, PRNP, CDC42SE2, ADAM28, IFIT1B, CEACAM5, ATP10B, TULP2, OR5AS1, PROKR1, ZNF213, HBP1, LZTR1, SLC10A5, SLFN11, FAM133A, TTC23L, HSPA12A, VWA5A, DFFA, SLC37A4, PEX14, CCDC106,
CYP1A2, KIAA0513, METTL21C, LCE3D, PDHX, SLC39A5, RASD2, GMNN, PRRT4, STX11, OR1S1, EIF3B, HCCS, SPDYE18, CERS1, HBG1, PSG2, TSPAN18, SMIM10, KLHL33, EHBP1L1, VKORC1, CLPTM1L, SIRT4, KLF9,
UTS2B
